Pigmented adrenocortical disease primary isolated
Homo sapiens, miEAA, MNDR precursor

microRNAs (43):
- hsa-let-7a-1
- hsa-let-7b
- hsa-let-7c
- hsa-let-7g
- hsa-mir-1-1
- hsa-mir-100
- hsa-mir-106b
- hsa-mir-125b-1
- hsa-mir-126
- hsa-mir-130a
- hsa-mir-132
- hsa-mir-133a-1
- hsa-mir-135a-1
- hsa-mir-137
- hsa-mir-139
- hsa-mir-143
- hsa-mir-145
- hsa-mir-146a
- hsa-mir-148a
- hsa-mir-155
- hsa-mir-15b
- hsa-mir-16-1
- hsa-mir-17
- hsa-mir-192
- hsa-mir-194-1
- hsa-mir-196a-1
- hsa-mir-200b
- hsa-mir-200c
- hsa-mir-203a
- hsa-mir-210
- hsa-mir-222
- hsa-mir-23b
- hsa-mir-28
- hsa-mir-301a
- hsa-mir-30a
- hsa-mir-335
- hsa-mir-375
- hsa-mir-376a-1
- hsa-mir-424
- hsa-mir-449a
- hsa-mir-484
- hsa-mir-491
- hsa-mir-7-1
